Organism: Rattus norvegicus
Source: miEAA, miRBase Seed family mature

microRNAs (1):
- rno-miR-128-3p

microRNA set: CACAGUG
